Organism: Homo sapiens
Source: DisGeNET, curated associations
Class: Disease or Syndrome

Associated genes (13):
- MAGEL2 (MAGE family member L2): score 0.90; CTD, GENOMICS_ENGLAND; 2 papers
- SNRPN (small nuclear ribonucleoprotein polypeptide N): score 0.80; CTD, GENOMICS_ENGLAND; 1 papers
- NDN (necdin, MAGE family member): score 0.60; CTD; 0 papers
- MKRN3 (makorin ring finger protein 3): score 0.40; CTD; 0 papers
- SNHG14 (small nucleolar RNA host gene 14): score 0.35; CTD; 0 papers
- NPAP1 (nuclear pore associated protein 1): score 0.35; CTD; 0 papers
- PWAR1 (Prader Willi/Angelman region RNA 1): score 0.34; CTD; 0 papers
- SNORD116-1 (small nucleolar RNA, C/D box 116-1): score 0.33; CTD; 0 papers
- MKRN3-AS1 (MKRN3 antisense RNA 1): score 0.32; CTD; 0 papers
- SNORD115-1 (small nucleolar RNA, C/D box 115-1): score 0.31; CTD; 0 papers
- PWRN1 (Prader-Willi region non-protein coding RNA 1): score 0.31; CTD; 0 papers
- HERC2 (HECT and RLD domain containing E3 ubiquitin protein ligase 2): score 0.30; CTD; 0 papers
- MRAP2 (melanocortin 2 receptor accessory protein 2): score 0.30; GENOMICS_ENGLAND; 1 papers

Disease: Prader-Willi Syndrome
UMLS: C0032897
